Congenital cataracts-facial dysmorphism-neuropathy syndrome
Homo sapiens, Orphanet rare diseases and associated genes

A rare autosomal recessive multiple congenital anomalies/dysmorphic syndrome characterized by abnormalities of the eye; mildly dysmorphic facial features; and a hypo/demyelinating, symmetric, distal peripheral neuropathy.

Identifier: ORPHA:48431
Parent terms: is a Syndromic epicanthus; is a Multiple congenital anomalies/dysmorphic syndrome-intellectual disability; is a Autosomal recessive hereditary demyelinating motor and sensory neuropathy; is a Cerebellar ataxia with peripheral neuropathy; is a Autosomal recessive degenerative and progressive cerebellar ataxia; is a Genetic multiple congenital anomalies/dysmorphic syndrome-intellectual disability; is a Syndromic genetic cataract; is a Syndromic cataract

Associated genes (1):
- CTDP1 (CTD phosphatase 1): disease-causing germline mutation(s) (loss of function), PMID:20301787
